acrofrontofacionasal dysostosis 3
Mus musculus, Alliance of Genome Resources disease annotations

An acrofrontofacionasal dysostosis that is characterized by multiple congenital anomalies and severely impaired psychomotor development and that has material basis in mutation in the NBAS gene on chromosome 2p24.

Identifier: DOID:0051104
Synonyms: AFFND3
Parent terms: is a acrofrontofacionasal dysostosis
Evidence codes: IEA electronic annotation

Associated genes (1):
- Nbas (neuroblastoma amplified sequence): implicated via orthology, IEA based on NBAS (Hsa)
